Disease: progressive myoclonus epilepsy 6
Species: Saccharomyces cerevisiae S288C
Database: Alliance of Genome Resources disease annotations
Description: A progressive myoclonus epilepsy characterized by onset of ataxia in the first years of life, followed by action myoclonus and seizures later in childhood, and loss of independent ambulation in the second decade that has material basis in homozygous or compound heterozygous mutation in the GOSR2 gene on chromosome 17q21.32.
Identifier: DOID:0111449
Synonyms: EPM6; GOSR2-related progressive myoclonus ataxia; North Sea progressive myoclonus epilepsy; PME type 6; progressive myoclonic epilepsy 6; PROGRESSIVE MYOCLONIC EPILEPSY TYPE 6
Parent terms: is a autosomal recessive disease; is a progressive myoclonus epilepsy
Evidence codes: IEA electronic annotation; IMP mutant phenotype; ISA sequence alignment

Associated genes (1):
- BOS1 (Bos1p): implicated via orthology, IEA based on GOSR2 (Hsa) | implicated, IMP PMID:28982678; ISA based on GOSR2 (Hsa) PMID:28982678
